Phenotype: abnormal nasal capsule morphology
Species: Mus musculus
Database: Mouse Genome Informatics, Mammalian Phenotype annotations of single-gene genotypes
Description: any structural anomaly in the cartilage around the developing nasal cavity of the embryo
Identifier: MP:0004726
Parent terms: is a abnormal craniofacial development; is a abnormal nasal cartilage morphology
Child terms with annotated genes: absent nasal capsule (2)

Genes whose perturbation gives this phenotype (18):
- Dlx5 (distal-less homeobox 5): Dlx5<tm1Jlr>/Dlx5<tm1Jlr> PMID:10433912; Dlx5/Dlx6<tm1Levi>/Dlx5/Dlx6<tm1Levi> PMID:12434331
- Gsc (goosecoid homeobox): Gsc<tm1Pgr>/Gsc<tm1Pgr> PMID:7555718
- Pkdcc (protein kinase domain containing, cytoplasmic): Pkdcc<tm1.1Mask>/Pkdcc<tm1.1Mask> PMID:19465597
- Foxc1 (forkhead box C1): Foxc1<ch>/Foxc1<ch>
- Dlx6 (distal-less homeobox 6): Dlx5/Dlx6<tm1Levi>/Dlx5/Dlx6<tm1Levi> PMID:12434331
- Otx2 (orthodenticle homeobox 2): Otx2<tm1Sia>/Otx2<+> PMID:7590242
- Chuk (conserved helix-loop-helix ubiquitous kinase): Chuk<tm1Mka>/Chuk<tm1Mka> PMID:10195896
- Fgfr2 (fibroblast growth factor receptor 2): Fgfr2<m1Sgg>/Fgfr2<m1Sgg> PMID:20503384
- Satb2 (special AT-rich sequence binding protein 2): Satb2<tm1(cre)Vit>/Satb2<tm1(cre)Vit> PMID:16960803; Satb2<tm1(cre)Vit>/Satb2<+> PMID:16960803
- Tcof1 (treacle ribosome biogenesis factor 1): Tcof1<tm1Mjd>/Tcof1<+> PMID:10888597
- Bmp7 (bone morphogenetic protein 7): Bmp7<tm1.2Dgra>/Bmp7<tm1.2Dgra> PMID:19127565
- pn (pugnose): pn/pn
- Ctnnb1 (catenin beta 1): Ctnnb1<tm1.2Wvv>/Ctnnb1<tm1.2Wvv> PMID:21307168
- Pax7 (paired box 7): Pax7<tm1Pgr>/Pax7<tm1Pgr> PMID:8631261; Pax7<tm2Pgr>/Pax7<tm2Pgr> PMID:8631261
- Gas1 (growth arrest specific 1): Gas1<tm1Fan>/Gas1<tm1Fan> PMID:17525797
- Ror2 (receptor tyrosine kinase-like orphan receptor 2): Ror2<tm1Ymi>/Ror2<tm1Ymi> PMID:14745966
- Alx1 (ALX homeobox 1): Alx1<tm1Crm>/Alx1<tm1Crm> PMID:8673125
- Pax6 (paired box 6): Pax6<Sey>/Pax6<Sey> PMID:9363853; Pax6<Sey-Neu>/Pax6<Sey-Neu> PMID:9363853

Further genes annotated to more specific terms (1):
- Pcsk6 (proprotein convertase subtilisin/kexin type 6)
